Phenotype: decreased cervical vertebrae number
Species: Mus musculus
Database: Mouse Genome Informatics, Mammalian Phenotype annotations of single-gene genotypes
Description: reduced number of the seven bony segments of the spine located anterior to the thoracic vertebrae and caudal to the skull
Identifier: MP:0004646
Synonyms: decreased number of cervical vertebrae; reduced cervical vertebrae number; reduced number of cervical vertebrae
Parent terms: is a decreased presacral vertebrae number; is a abnormal cervical vertebrae morphology

Genes whose perturbation gives this phenotype (5):
- Lfng (LFNG O-fucosylpeptide 3-beta-N-acetylglucosaminyltransferase): Lfng<tm1Grid>/Lfng<tm1Grid> PMID:14960495
- Cirsr (corepressor of RBPJ and splicing regulator): Cir1<tm3a(KOMP)Wtsi>/Cir1<tm3a(KOMP)Wtsi>
- rh (rachiterata): rh/rh PMID:4837306
- Cert1 (ceramide transporter 1): Cert1<tm1a(KOMP)Wtsi>/Cert1<tm1a(KOMP)Wtsi>
- Chtop (chromatin target of PRMT1): Chtop<tm1a(EUCOMM)Wtsi>/Chtop<tm1a(EUCOMM)Wtsi>
